Organism: Homo sapiens
Source: Orphanet rare diseases and associated genes

Associated genes (1):
- BANF1 (barrier to autointegration nuclear assembly factor 1): disease-causing germline mutation(s), PMID:21549337

Disease: Nestor-Guillermo progeria syndrome
Nestor-Guillermo progeria syndrome is a rare, genetic, progeroid syndrome characterized by a prematurely aged appearance associated with severe osteolysis (notably on mandible, clavicles, ribs, distal phalanges, and long bones), osteoporosis, generalized lipoatrophy and absence of cardiovascular, atherosclerotic and metabolic complications, presenting a relatively long survival. Additional characteristics include growth retardation, joint stiffness (mainly of fingers, hands, knees, and elbows), wide cranial sutures, dysmorphic facial features (prominent eyes, convex nasal ridge, malocclusion, dental crowding, thin lip vermillion, microretrognathia) and persistent eyebrows, eyelashes and scalp hair.
Identifier: ORPHA:280576
Parent terms: is a Primary osteolysis; is a Progeroid syndrome; is a Premature aging; is a Genetic lipodystrophy; is a Genetic progeroid syndrome
